# GATA4 (GATA binding protein 4) (part 4 of 4)

Organism: Homo sapiens
Source: TFLink, small- and large-scale evidence

Targets, continued:
SLC12A6, SLC12A7, SLC12A8, SLC12A9, SLC13A3, SLC13A4, SLC13A5, SLC14A1, SLC14A2, SLC15A4, SLC16A1, SLC16A10, SLC16A11, SLC16A13, SLC16A14, SLC16A3, SLC16A4, SLC16A5, SLC16A6, SLC16A7, SLC16A9, SLC17A1, SLC17A2, SLC17A3, SLC17A5,
SLC17A7, SLC17A9, SLC18A1, SLC18B1, SLC19A1, SLC19A2, SLC19A3, SLC1A2, SLC1A3, SLC1A4, SLC1A5, SLC20A1, SLC20A2, SLC22A1, SLC22A10, SLC22A11, SLC22A13, SLC22A14, SLC22A15, SLC22A17, SLC22A23, SLC22A31, SLC22A4, SLC22A5, SLC23A1,
SLC23A2, SLC24A1, SLC24A4, SLC25A1, SLC25A10, SLC25A11, SLC25A12, SLC25A13, SLC25A14, SLC25A15, SLC25A16, SLC25A17, SLC25A18, SLC25A19, SLC25A2, SLC25A21, SLC25A22, SLC25A23, SLC25A24, SLC25A25, SLC25A26, SLC25A27, SLC25A28, SLC25A29, SLC25A3,
SLC25A30, SLC25A32, SLC25A33, SLC25A35, SLC25A36, SLC25A37, SLC25A38, SLC25A39, SLC25A4, SLC25A40, SLC25A42, SLC25A44, SLC25A45, SLC25A46, SLC25A5, SLC25A51, SLC25A53, SLC26A1, SLC26A10P, SLC26A11, SLC26A2, SLC26A4, SLC26A5, SLC26A6, SLC26A8,
SLC26A9, SLC27A1, SLC27A2, SLC27A3, SLC27A4, SLC27A5, SLC27A6, SLC28A1, SLC29A1, SLC29A3, SLC2A1, SLC2A10, SLC2A11, SLC2A12, SLC2A13, SLC2A2, SLC2A3, SLC2A4, SLC2A4RG, SLC2A6, SLC2A8, SLC2A9, SLC30A1, SLC30A2, SLC30A3,
SLC30A4, SLC30A5, SLC30A6, SLC30A7, SLC30A9, SLC31A1, SLC31A2, SLC33A1, SLC33A2, SLC34A1, SLC34A2, SLC34A3, SLC35A1, SLC35A2, SLC35A3, SLC35A4, SLC35A5, SLC35B1, SLC35B2, SLC35B3, SLC35B4, SLC35C1, SLC35D1, SLC35D2, SLC35D4,
SLC35E1, SLC35E2A, SLC35E2B, SLC35E3, SLC35E4, SLC35F2, SLC35F5, SLC35F6, SLC35G1, SLC35G2, SLC35G6, SLC35H1, SLC36A1, SLC36A3, SLC36A4, SLC37A1, SLC37A3, SLC38A1, SLC38A10, SLC38A11, SLC38A12, SLC38A2, SLC38A3, SLC38A4, SLC38A6,
SLC38A8, SLC38A9, SLC39A1, SLC39A10, SLC39A11, SLC39A12, SLC39A13, SLC39A14, SLC39A3, SLC39A4, SLC39A6, SLC39A7, SLC39A8, SLC39A9, SLC3A1, SLC3A2, SLC40A1, SLC41A1, SLC41A2, SLC41A3, SLC43A1, SLC43A2, SLC43A3, SLC44A1, SLC44A3,
SLC44A4, SLC45A1, SLC45A2, SLC45A3, SLC45A4, SLC46A1, SLC46A3, SLC47A2, SLC48A1, SLC49A4, SLC4A11, SLC4A1AP, SLC4A2, SLC4A3, SLC4A4, SLC4A5, SLC4A7, SLC4A8, SLC4A9, SLC50A1, SLC51A, SLC52A2, SLC5A1, SLC5A11, SLC5A2,
SLC5A3, SLC5A6, SLC5A8, SLC5A9, SLC60A1, SLC60A2, SLC66A1, SLC66A2, SLC66A3, SLC67A1, SLC67A2, SLC68A1, SLC6A11, SLC6A12, SLC6A15, SLC6A19, SLC6A4, SLC6A6, SLC6A8, SLC6A9, SLC71A1, SLC71A2, SLC71A3P, SLC75A1, SLC7A1,
SLC7A11, SLC7A2, SLC7A5, SLC7A6, SLC7A6OS, SLC7A7, SLC7A8, SLC8A1, SLC8A2, SLC8A3, SLC8B1, SLC9A1, SLC9A2, SLC9A5, SLC9A7, SLC9A8, SLC9A9, SLC9B1, SLC9B2, SLC9C1, SLC9C2, SLC9D1, SLCO1A2, SLCO1B3, SLCO2B1,
SLCO3A1, SLCO4A1, SLCO5A1, SLF1, SLF2, SLFN12, SLFN12L, SLFN13, SLFN5, SLFNL1, SLIRP, SLIRP-OT1, SLIT2, SLIT3, SLITRK3, SLITRK6, SLK, SLMAP, SLN, SLPI, SLTM, SLU7, SLX4, SLX4IP, SLX9,
SMAD1, SMAD2, SMAD3, SMAD4, SMAD5, SMAD6, SMAD7, SMAD9, SMAGP, SMAP1, SMAP2, SMARCA1, SMARCA2, SMARCA4, SMARCA5, SMARCAD1, SMARCAL1, SMARCB1, SMARCC1, SMARCC2, SMARCD1, SMARCD2, SMARCD3, SMARCE1, SMC1A,
SMC1B, SMC2, SMC3, SMC4, SMC5, SMC6, SMCHD1, SMCO4, SMCR8, SMDT1, SMG1, SMG5, SMG6, SMG7, SMG8, SMG9, SMIM10L1, SMIM12, SMIM13, SMIM14, SMIM15, SMIM19, SMIM20, SMIM24, SMIM26,
SMIM28, SMIM29, SMIM30, SMIM31, SMIM5, SMIM7, SMIM8, SMKR1, SMLR1, SMNDC1, SMO, SMOC1, SMOX, SMPD1, SMPD2, SMPD3, SMPD4, SMPDL3A, SMPDL3B, SMPX, SMTN, SMU1, SMUG1, SMURF1, SMURF2,
SMYD2, SMYD3, SMYD4, SMYD5, SNAI1, SNAI2, SNAI3, SNAP23, SNAP25, SNAP29, SNAP47, SNAP91, SNAPC1, SNAPC2, SNAPC3, SNAPC4, SNAPC5, SNAPIN, SNCA, SNCAIP, SND1, SNED1, SNF8, SNIP1, SNN,
SNORC, SNPH, SNRK, SNRNP200, SNRNP25, SNRNP27, SNRNP35, SNRNP40, SNRNP48, SNRNP70, SNRPA, SNRPA1, SNRPB, SNRPB2, SNRPC, SNRPD1, SNRPD2, SNRPD3, SNRPE, SNRPF, SNRPG, SNTA1, SNTB1, SNTB2, SNTG1,
SNTN, SNU13, SNURF, SNW1, SNX1, SNX10, SNX11, SNX12, SNX13, SNX14, SNX15, SNX16, SNX17, SNX18, SNX19, SNX2, SNX21, SNX22, SNX24, SNX25, SNX27, SNX29, SNX3, SNX30, SNX32,
SNX33, SNX4, SNX5, SNX6, SNX7, SNX8, SNX9, SOAT1, SOAT2, SOBP, SOCS1, SOCS2, SOCS3, SOCS4, SOCS5, SOCS7, SOD1, SOD2, SOHLH2, SON, SORBS1, SORBS2, SORBS3, SORCS1, SORD,
SORL1, SORT1, SOS1, SOS2, SOSTDC1, SOWAHB, SOWAHC, SOWAHD, SOX10, SOX12, SOX13, SOX14, SOX18, SOX2, SOX21, SOX5, SOX6, SOX7, SOX9, SP1, SP100, SP110, SP2, SP3, SP4,
SP5, SP8, SP9, SPA17, SPAAR, SPACA5, SPACA6, SPACA9, SPAG1, SPAG16, SPAG17, SPAG4, SPAG5, SPAG7, SPAG8, SPAG9, SPAM1, SPARC, SPART, SPAST, SPATA1, SPATA12, SPATA13, SPATA17, SPATA18,
SPATA2, SPATA20, SPATA24, SPATA25, SPATA2L, SPATA31G1, SPATA33, SPATA4, SPATA46, SPATA6, SPATA6L, SPATA7, SPATC1L, SPATS2, SPATS2L, SPC24, SPC25, SPCS1, SPCS2, SPCS3, SPDEF, SPDL1, SPDYA, SPDYC, SPECC1,
SPECC1L, SPEF1, SPEF2, SPEG, SPEN, SPESP1, SPG11, SPG21, SPG7, SPHK1, SPHK2, SPICE1, SPIDR, SPIN1, SPIN2B, SPIN4, SPINDOC, SPINK1, SPINK13, SPINK4, SPINK5, SPINT1, SPINT2, SPIRE1, SPIRE2,
SPMAP2L, SPMIP3, SPMIP4, SPMIP6, SPMIP8, SPNS1, SPNS3, SPOCD1, SPOCK1, SPOCK3, SPON2, SPOP, SPOPL, SPOUT1, SPPL2A, SPPL2B, SPPL3, SPR, SPRED1, SPRED2, SPRED3, SPRING, SPRR2A, SPRR3, SPRR5,
SPRY1, SPRY2, SPRY3, SPRY4, SPRYD3, SPRYD4, SPRYD7, SPSB1, SPSB2, SPSB3, SPSB4, SPTAN1, SPTB, SPTBN1, SPTBN4, SPTBN5, SPTLC1, SPTLC2, SPTSSA, SPTSSB, SPTY2D1, SPX, SQLE, SQOR, SQSTM1,
SRA1, SRARP, SRBD1, SRC, SRCAP, SRD5A1, SRD5A3, SREBF1, SREBF2, SREK1, SREK1IP1, SRF, SRFBP1, SRGAP1, SRGAP2, SRGAP2C, SRGAP3, SRI, SRM, SRP14, SRP19, SRP54, SRP68, SRP72, SRP9,
SRPK1, SRPK2, SRPRA, SRPX2, SRR, SRRD, SRRM1, SRRM2, SRRM3, SRRM5, SRRT, SRSF1, SRSF10, SRSF11, SRSF12, SRSF2, SRSF3, SRSF4, SRSF5, SRSF6, SRSF7, SRSF8, SRSF9, SRXN1, SS18,
SS18L1, SS18L2, SSB, SSBP1, SSBP2, SSBP3, SSC4D, SSH1, SSH2, SSH3, SSNA1, SSR1, SSR2, SSR3, SSR4, SSRP1, SSTR1, SSTR3, SSTR5, SSU72, SSU72L6, SSUH2, SSX2IP, ST13, ST18,
ST20, ST3GAL1, ST3GAL2, ST3GAL3, ST3GAL5, ST3GAL6, ST6GAL1, ST6GALNAC1, ST6GALNAC2, ST6GALNAC3, ST6GALNAC4, ST6GALNAC6, ST7, ST7L, ST8SIA1, ST8SIA4, ST8SIA6, STAB1, STAB2, STAG1, STAG2, STAG3, STAM, STAM2, STAMBP,
STAP1, STAP2, STAR, STARD10, STARD13, STARD3, STARD3NL, STARD4, STARD5, STARD6, STARD7, STARD9, STAT1, STAT2, STAT3, STAT4, STAT5A, STAT5B, STAT6, STAU1, STAU2, STC1, STC2, STEAP1, STEAP2,
STEAP3, STEEP1, STIL, STIM1, STIM2, STIMATE, STIMATE-MUSTN1, STIP1, STK10, STK11, STK11IP, STK16, STK17A, STK17B, STK24, STK25, STK26, STK3, STK31, STK32A, STK32B, STK32C, STK33, STK35, STK36,
STK38, STK38L, STK39, STK4, STK40, STKLD1, STMN1, STMN3, STMP1, STN1, STOM, STOML1, STOML2, STON1, STON2, STOX1, STPG1, STPG2, STRA6, STRADA, STRADB, STRAP, STRBP, STRC, STRIP1,
STRIP2, STRN, STRN3, STRN4, STT3A, STT3B, STUB1, STUM, STX10, STX12, STX16, STX16-NPEPL1, STX17, STX18, STX1A, STX2, STX3, STX4, STX5, STX6, STX7, STX8, STXBP1, STXBP2, STXBP3,
STXBP4, STXBP5, STXBP5L, STXBP6, STYK1, STYX, STYXL1, SUB1, SUCLA2, SUCLG1, SUCLG2, SUCNR1, SUCO, SUDS3, SUFU, SUGCT, SUGP1, SUGP2, SUGT1, SULF1, SULF2, SULT1A1, SULT1A2, SULT2A1, SULT2B1,
SULT4A1, SULT6B1, SUMF1, SUMF2, SUMO1, SUMO2, SUN1, SUN2, SUN3, SUN5, SUOX, SUPT16H, SUPT20H, SUPT3H, SUPT4H1, SUPT5H, SUPT6H, SUPT7L, SUPV3L1, SURF2, SURF4, SURF6, SUSD1, SUSD3, SUSD4,
SUSD6, SUV39H1, SUV39H2, SUZ12, SV2B, SVBP, SVEP1, SVIL, SVIP, SVOPL, SWAP70, SWI5, SWSAP1, SWT1, SYAP1, SYBU, SYCE2, SYCE3, SYCN, SYCP2, SYCP2L, SYDE2, SYF2, SYK, SYMPK,
SYN1, SYNC, SYNCRIP, SYNE1, SYNE2, SYNE4, SYNGAP1, SYNGR2, SYNGR3, SYNGR4, SYNJ1, SYNJ2, SYNJ2BP, SYNJ2BP-COX16, SYNM, SYNPO, SYNPO2, SYNPO2L, SYNPR, SYNRG, SYP, SYPL1, SYPL2, SYS1, SYS1-DBNDD2,
SYSRN, SYT1, SYT10, SYT12, SYT14, SYT16, SYT2, SYT5, SYT7, SYT8, SYTL1, SYTL2, SYTL3, SYTL5, SYVN1, SZRD1, SZT2, TAAR6, TAB1, TAB2, TAB3, TAC3, TAC4, TACC1, TACC2,
TACC3, TACO1, TACR1, TACR2, TACR3, TACSTD2, TADA1, TADA2B, TADA3, TAF1, TAF10, TAF11, TAF12, TAF13, TAF15, TAF1A, TAF1B, TAF1C, TAF1D, TAF2, TAF3, TAF4, TAF4B, TAF5, TAF5L,
TAF6, TAF6L, TAF7, TAF8, TAF9, TAF9B, TAFA2, TAFA3, TAFA4, TAFAZZIN, TAGLN, TAGLN2, TAL1, TALDO1, TAMM41, TANC1, TANC2, TANGO2, TANGO6, TANK, TAOK1, TAOK2, TAOK3, TAP2, TAPBP,
TAPBPL, TAPT1, TARBP1, TARBP2, TARDBP, TARS1, TARS2, TARS3, TAS1R1, TAS2R1, TAS2R14, TAS2R19, TAS2R4, TAS2R7, TAS2R9, TASOR, TASOR2, TASP1, TATDN1, TATDN2, TATDN3, TAX1BP1, TAX1BP3, TBC1D1, TBC1D10A,
TBC1D10B, TBC1D10C, TBC1D12, TBC1D13, TBC1D14, TBC1D15, TBC1D16, TBC1D17, TBC1D19, TBC1D2, TBC1D20, TBC1D22A, TBC1D22B, TBC1D23, TBC1D24, TBC1D25, TBC1D2B, TBC1D30, TBC1D31, TBC1D32, TBC1D4, TBC1D5, TBC1D7, TBC1D8, TBC1D8B,
TBC1D9, TBC1D9B, TBCA, TBCB, TBCC, TBCCD1, TBCD, TBCE, TBCEL, TBCK, TBK1, TBKBP1, TBL1X, TBL1XR1, TBL2, TBL3, TBP, TBPL1, TBR1, TBX1, TBX10, TBX18, TBX19, TBX20, TBX3,
TBX4, TBX5, TBX6, TBXAS1, TBXT, TC2N, TCAF1, TCAIM, TCAP, TCEA1, TCEA2, TCEAL1, TCEAL3, TCEAL8, TCEAL9, TCEANC, TCEANC2, TCERG1, TCF12, TCF15, TCF19, TCF24, TCF25, TCF3, TCF4,
TCF7, TCF7L1, TCF7L2, TCFL5, TCHP, TCIM, TCIRG1, TCOF1, TCP1, TCP11L1, TCP11L2, TCTA, TCTN1, TCTN2, TCTN3, TDG, TDH, TDP1, TDP2, TDRD10, TDRD3, TDRD5, TDRD7, TDRKH, TDRP,
TEAD1, TEAD2, TEAD3, TEAD4, TEC, TECPR1, TECPR2, TECR, TECRL, TEDC1, TEDC2, TEF, TEFM, TEK, TEKT1, TEKT3, TELO2, TEN1, TENM2, TENM3, TENT2, TENT4A, TENT4B, TENT5A, TENT5B,
TENT5C, TEP1, TEPSIN, TERB2, TERF1, TERF2, TERF2IP, TES, TESC, TESK1, TESK2, TESMIN, TET1, TET2, TET3, TEX10, TEX12, TEX14, TEX15, TEX2, TEX22, TEX261, TEX264, TEX30, TEX38,
TEX53, TEX54, TEX9, TF, TFAM, TFAP2A, TFAP4, TFB1M, TFB2M, TFCP2, TFCP2L1, TFDP1, TFDP2, TFE3, TFEB, TFEC, TFF1, TFF2, TFG, TFIP11, TFPI, TFPI2, TFPT, TFR2, TFRC,
TG, TGDS, TGFA, TGFB1, TGFB1I1, TGFB2, TGFB3, TGFBI, TGFBR1, TGFBR2, TGFBR3, TGFBRAP1, TGIF1, TGIF2, TGIF2-RAB5IF, TGM2, TGM4, TGM5, TGM7, TGOLN2, TGS1, THADA, THAP1, THAP10, THAP11,
THAP12, THAP2, THAP3, THAP4, THAP5, THAP6, THAP7, THAP8, THAP9, THBS1, THBS3, THBS4, THEM4, THEM6, THG1L, THNSL1, THOC1, THOC2, THOC5, THOC6, THOC7, THOP1, THRA, THRAP3, THRB,
THRSP, THSD4, THSD7A, THSD7B, THSD8, THTPA, THUMPD1, THUMPD2, THUMPD3, THY1, THYN1, TIA1, TIAL1, TIAM1, TIAM2, TICAM1, TICAM2, TICRR, TIE1, TIFA, TIGAR, TIGD1, TIGD2, TIGD3, TIGD4,
TIGD5, TIGD6, TIGD7, TIGIT, TIMCC, TIMELESS, TIMM10, TIMM10B, TIMM13, TIMM17A, TIMM17B, TIMM21, TIMM22, TIMM23B, TIMM29, TIMM44, TIMM50, TIMM8B, TIMM9, TIMMDC1, TIMP1, TIMP2, TIMP3, TINAGL1, TINCR,
TINF2, TIPARP, TIPE1, TIPIN, TIPRL, TIRAP, TJAP1, TJP1, TJP2, TJP3, TK1, TK2, TKFC, TKT, TLCD1, TLCD2, TLCD3A, TLCD3B, TLCD4, TLCD4-RWDD3, TLCD5, TLDC2, TLE1, TLE2, TLE3,
TLE4, TLE5, TLE6, TLK1, TLK2, TLL1, TLL2, TLN1, TLN2, TLNRD1, TLR1, TLR10, TLR4, TLR6, TM2D1, TM2D2, TM2D3, TM4SF1, TM4SF4, TM4SF5, TM6SF1, TM7SF2, TM7SF3, TM9SF1, TM9SF2,
TM9SF3, TM9SF4, TMA16, TMA7, TMBIM1, TMBIM4, TMBIM6, TMC1, TMC2, TMC4, TMC5, TMC6, TMC7, TMC8, TMCC1, TMCC2, TMCC3, TMCO1, TMCO2, TMCO4, TMCO5A, TMCO6, TMED1, TMED10, TMED2,
TMED3, TMED4, TMED5, TMED7, TMED8, TMED9, TMEFF1, TMEM101, TMEM102, TMEM105, TMEM106A, TMEM106B, TMEM106C, TMEM107, TMEM108, TMEM109, TMEM11, TMEM115, TMEM116, TMEM117, TMEM120A, TMEM120B, TMEM123, TMEM125, TMEM126A,
TMEM126B, TMEM127, TMEM128, TMEM129, TMEM131, TMEM131L, TMEM132A, TMEM134, TMEM135, TMEM138, TMEM139, TMEM140, TMEM141, TMEM143, TMEM144, TMEM147, TMEM14A, TMEM14B, TMEM14C, TMEM150A, TMEM150B, TMEM150C, TMEM154, TMEM158, TMEM160,
TMEM161A, TMEM161B, TMEM163, TMEM164, TMEM165, TMEM167A, TMEM167B, TMEM169, TMEM17, TMEM170A, TMEM170B, TMEM171, TMEM175, TMEM177, TMEM178A, TMEM179, TMEM179B, TMEM18, TMEM182, TMEM183A, TMEM184A, TMEM184B, TMEM184C, TMEM185B, TMEM186,
TMEM187, TMEM192, TMEM198, TMEM200B, TMEM201, TMEM203, TMEM204, TMEM205, TMEM208, TMEM209, TMEM212, TMEM214, TMEM216, TMEM217, TMEM218, TMEM219, TMEM220, TMEM221, TMEM222, TMEM223, TMEM230, TMEM231, TMEM232, TMEM233, TMEM234,
TMEM237, TMEM238, TMEM238L, TMEM242, TMEM243, TMEM244, TMEM245, TMEM248, TMEM25, TMEM250, TMEM253, TMEM254, TMEM256, TMEM256-PLSCR3, TMEM258, TMEM259, TMEM260, TMEM263, TMEM265, TMEM267, TMEM268, TMEM270, TMEM33, TMEM35B, TMEM38A,
TMEM38B, TMEM39A, TMEM39B, TMEM40, TMEM41A, TMEM41B, TMEM42, TMEM43, TMEM44, TMEM45A, TMEM45B, TMEM50A, TMEM50B, TMEM51, TMEM52, TMEM52B, TMEM53, TMEM54, TMEM59, TMEM60, TMEM62, TMEM63A, TMEM63B, TMEM63C, TMEM64,
TMEM65, TMEM67, TMEM68, TMEM69, TMEM70, TMEM72, TMEM79, TMEM80, TMEM82, TMEM86B, TMEM87A, TMEM87B, TMEM88, TMEM8B, TMEM9, TMEM91, TMEM92, TMEM94, TMEM97, TMEM98, TMEM9B, TMF1, TMIE, TMOD1, TMOD2,
TMOD3, TMPO, TMPPE, TMPRSS11D, TMPRSS11F, TMPRSS12, TMPRSS13, TMPRSS15, TMPRSS2, TMPRSS3, TMPRSS4, TMPRSS7, TMSB10, TMSB15A, TMSB15B, TMSB4X, TMT1A, TMT1B, TMTC1, TMTC2, TMTC3, TMTC4, TMUB1, TMUB2, TMX1,
TMX2, TMX3, TMX4, TNC, TNFAIP1, TNFAIP2, TNFAIP3, TNFAIP6, TNFAIP8, TNFRSF10A, TNFRSF10B, TNFRSF10C, TNFRSF10D, TNFRSF11A, TNFRSF12A, TNFRSF13C, TNFRSF19, TNFRSF1A, TNFRSF1B, TNFRSF21, TNFRSF8, TNFRSF9, TNFSF11, TNFSF12, TNFSF13,
TNFSF15, TNFSF18, TNFSF9, TNIK, TNIP1, TNIP2, TNIP3, TNK1, TNK2, TNKS, TNKS2, TNNC1, TNNC2, TNNI2, TNNI3, TNNI3K, TNNT1, TNNT2, TNPO1, TNPO2, TNPO3, TNRC18, TNRC6A, TNRC6B, TNRC6C,
TNS1, TNS2, TNS3, TNS4, TOB1, TOB2, TOE1, TOGARAM1, TOGARAM2, TOLLIP, TOM1, TOM1L1, TOM1L2, TOMM20, TOMM20L, TOMM22, TOMM34, TOMM40, TOMM40L, TOMM5, TOMM6, TOMM7, TOMM70, TONSL, TOP1,
TOP1MT, TOP2A, TOP2B, TOP3A, TOP3B, TOP6BL, TOPBP1, TOPORS, TOR1A, TOR1AIP1, TOR1AIP2, TOR1B, TOR2A, TOR3A, TOR4A, TOX2, TOX4, TP53, TP53BP1, TP53BP2, TP53I11, TP53I13, TP53I3, TP53INP1, TP53INP2,
TP53TG5, TPBG, TPCN1, TPCN2, TPD52, TPD52L1, TPD52L2, TPGS1, TPGS2, TPH1, TPH2, TPI1, TPK1, TPM1, TPM2, TPM3, TPM4, TPMT, TPP1, TPP2, TPPP, TPR, TPRA1, TPRG1, TPRG1L,
TPRKB, TPRN, TPRX1, TPSG1, TPST1, TPT1, TPX2, TRA2A, TRA2B, TRABD2A, TRABD2B, TRAC, TRADD, TRAF1, TRAF2, TRAF3, TRAF3IP2, TRAF3IP3, TRAF4, TRAF5, TRAF6, TRAF7, TRAFD1, TRAIP, TRAJ1,
TRAJ10, TRAJ19, TRAJ2, TRAJ20, TRAJ21, TRAJ23, TRAJ25, TRAJ26, TRAJ3, TRAJ32, TRAJ33, TRAJ37, TRAJ40, TRAJ50, TRAJ56, TRAJ7, TRAK1, TRAK2, TRAM1, TRAM2, TRAP1, TRAPPC1, TRAPPC10, TRAPPC11, TRAPPC12,
TRAPPC13, TRAPPC14, TRAPPC2, TRAPPC2B, TRAPPC3, TRAPPC3L, TRAPPC4, TRAPPC5, TRAPPC6A, TRAPPC6B, TRAPPC8, TRAPPC9, TRAT1, TRAV12-1, TRAV12-2, TRAV13-1, TRAV13-2, TRAV16, TRAV17, TRAV2, TRAV29DV5, TRAV41, TRAV5, TRAV8-2, TRAV9-2,
TRBC2, TRBV11-3, TRBV12-4, TRBV13, TRBV14, TRBV19, TRBV25-1, TRBV30, TRBV5-7, TRBV6-4, TRBV6-7, TRDMT1, TRDN, TREH, TRERF1, TREX1, TREX2, TRGV9, TRHDE, TRIAP1, TRIB1, TRIB2, TRIB3, TRIM13, TRIM14,
TRIM15, TRIM16, TRIM16L, TRIM2, TRIM22, TRIM23, TRIM24, TRIM25, TRIM26, TRIM27, TRIM28, TRIM29, TRIM3, TRIM32, TRIM33, TRIM34, TRIM35, TRIM36, TRIM37, TRIM38, TRIM39, TRIM4, TRIM40, TRIM41, TRIM44,
TRIM45, TRIM46, TRIM47, TRIM5, TRIM52, TRIM54, TRIM56, TRIM59, TRIM6, TRIM6-TRIM34, TRIM62, TRIM63, TRIM65, TRIM66, TRIM67, TRIM68, TRIM69, TRIM7, TRIM71, TRIM77, TRIM8, TRIM9, TRIML1, TRIML2, TRIO,
TRIOBP, TRIP10, TRIP11, TRIP12, TRIP13, TRIP4, TRIP6, TRIQK, TRIR, TRIT1, TRMO, TRMT1, TRMT10A, TRMT10B, TRMT10C, TRMT11, TRMT112, TRMT13, TRMT1L, TRMT2A, TRMT44, TRMT5, TRMT6, TRMT61A, TRMT61B,
TRMT9B, TRMU, TRNAU1AP, TRNP1, TRNT1, TROAP, TRPC1, TRPC4, TRPC4AP, TRPC5, TRPC6, TRPM1, TRPM3, TRPM4, TRPM7, TRPS1, TRPT1, TRPV2, TRPV3, TRUB1, TRUB2, TSACC, TSC1, TSC2, TSC22D1,
TSC22D2, TSC22D4, TSEN15, TSEN2, TSEN34, TSEN54, TSFM, TSG101, TSGA10, TSHB, TSHR, TSHZ1, TSHZ2, TSKU, TSLIG1, TSLIG2, TSLIG3A, TSLIG3B, TSLIG3C, TSN, TSNARE1, TSNAX, TSNAX-DISC1, TSNAXIP1, TSPAN1,
TSPAN10, TSPAN11, TSPAN12, TSPAN13, TSPAN14, TSPAN15, TSPAN16, TSPAN17, TSPAN18, TSPAN2, TSPAN3, TSPAN31, TSPAN33, TSPAN4, TSPAN5, TSPAN7, TSPAN8, TSPAN9, TSPEAR, TSPO2, TSPOAP1, TSPYL1, TSPYL2, TSPYL4, TSPYL5,
TSR1, TSR2, TSR3, TSSC4, TSSK3, TSSK4, TSSK6, TST, TSTD1, TSTD2, TSTD3P, TTBK2, TTC1, TTC12, TTC13, TTC14, TTC16, TTC17, TTC19, TTC21A, TTC21B, TTC23, TTC27, TTC29, TTC3,
TTC31, TTC32, TTC33, TTC38, TTC39A, TTC39B, TTC39C, TTC4, TTC5, TTC6, TTC7A, TTC7B, TTC8, TTC9, TTC9B, TTC9C, TTF1, TTF2, TTI1, TTI2, TTK, TTL, TTLL1, TTLL11, TTLL12,
TTLL13, TTLL3, TTLL4, TTLL5, TTLL6, TTLL7, TTN, TTPAL, TTR, TTYH1, TTYH2, TUBA1A, TUBA1B, TUBA1C, TUBA4A, TUBB, TUBB2A, TUBB3, TUBB4A, TUBB4B, TUBB8, TUBD1, TUBE1, TUBG1, TUBG2,
TUBGCP2, TUBGCP3, TUBGCP4, TUBGCP5, TUBGCP6, TUFM, TUFT1, TULP2, TULP3, TULP4, TUSC2, TUSC3, TUT1, TUT4, TUT7, TVP23A, TVP23B, TVP23C, TWF1, TWF2, TWNK, TWSG1, TXK, TXLNA, TXLNB,
TXLNG, TXN, TXN2, TXNDC11, TXNDC12, TXNDC15, TXNDC16, TXNDC17, TXNDC5, TXNDC8, TXNDC9, TXNIP, TXNL1, TXNL4A, TXNL4B, TXNRD1, TXNRD2, TXNRD3, TYK2, TYMP, TYMS, TYR, TYRP1, TYSND1, TYW1,
TYW1B, TYW2, TYW3, TYW5, TZMP1, U2AF2, U2SURP, UACA, UAP1, UAP1L1, UBA1, UBA2, UBA3, UBA5, UBA52, UBA6, UBA7, UBAC1, UBAC2, UBALD1, UBALD2, UBAP1, UBAP1L, UBAP2, UBAP2L,
UBASH3A, UBB, UBC, UBE2A, UBE2B, UBE2C, UBE2D1, UBE2D2, UBE2D3, UBE2D4, UBE2E1, UBE2E2, UBE2E3, UBE2F, UBE2F-SCLY, UBE2G1, UBE2G2, UBE2H, UBE2I, UBE2J1, UBE2J2, UBE2K, UBE2L5, UBE2L6, UBE2M,
UBE2N, UBE2O, UBE2Q1, UBE2Q2, UBE2R2, UBE2S, UBE2T, UBE2V1, UBE2V2, UBE2W, UBE2Z, UBE3A, UBE3B, UBE3C, UBE3D, UBE4A, UBE4B, UBFD1, UBIAD1, UBL3, UBL4A, UBL5, UBL7, UBLCP1, UBN1,
UBN2, UBOX5, UBP1, UBQLN1, UBQLN2, UBQLN4, UBR1, UBR2, UBR3, UBR4, UBR5, UBR7, UBTD1, UBTD2, UBTF, UBXN1, UBXN10, UBXN11, UBXN2A, UBXN2B, UBXN4, UBXN6, UBXN7, UBXN8, UCHL1,
UCHL3, UCHL5, UCK1, UCK2, UCKL1, UCP2, UEVLD, UFC1, UFD1, UFL1, UFM1, UFSP1, UFSP2, UGCG, UGDH, UGGT1, UGGT2, UGP2, UGT1A5, UGT1A6, UGT2A3, UGT2B10, UGT2B7, UGT3A1, UGT3A2,
UGT8, UHMK1, UHRF1, UHRF2, UIMC1, ULBP1, ULBP2, ULBP3, ULK1, ULK2, ULK3, ULK4, UMAD1, UMODL1, UMPS, UNC119, UNC13B, UNC13D, UNC45A, UNC45B, UNC50, UNC5B, UNC5CL, UNC5D, UNC79,
UNC93A, UNC93B1, UNG, UNK, UNKL, UPB1, UPF1, UPF2, UPF3A, UPF3B, UPK1B, UPK2, UPK3A, UPP1, UPP2, UPRT, UQCC1, UQCC2, UQCC3, UQCC4, UQCC5, UQCC6, UQCR10, UQCR11, UQCRB,
UQCRC1, UQCRC2, UQCRFS1, UQCRH, UQCRQ, URB1, URB2, URGCP, URGCP-MRPS24, URI1, URM1, UROD, UROS, USB1, USE1, USF1, USF2, USF3, USH1G, USO1, USP1, USP10, USP12, USP13, USP14,
USP15, USP16, USP18, USP19, USP2, USP20, USP21, USP22, USP24, USP25, USP27X, USP28, USP3, USP30, USP31, USP32, USP33, USP34, USP35, USP36, USP37, USP38, USP39, USP4, USP40,
USP41P, USP42, USP43, USP44, USP45, USP46, USP47, USP48, USP49, USP5, USP53, USP54, USP6NL, USP7, USP8, USP9X, USP9Y, USPL1, UST, UTF1, UTP11, UTP14A, UTP15, UTP18, UTP20,
UTP23, UTP25, UTP3, UTP4, UTP6, UTRN, UTS2, UTS2B, UTY, UVRAG, UVSSA, UXS1, UXT, VAC14, VAMP1, VAMP2, VAMP3, VAMP4, VAMP5, VAMP7, VAMP8, VANGL1, VAPA, VAPB, VARS1,
VARS2, VASH2, VASN, VASP, VAT1, VAV2, VAV3, VAX1, VAX2, VBP1, VCAM1, VCF1, VCF2, VCL, VCP, VCPIP1, VCPKMT, VCX3A, VDAC1, VDAC2, VDAC3, VDR, VEGFA, VEPH1, VEZF1,
VEZT, VGF, VGLL1, VGLL4, VHL, VIL1, VILL, VIM, VIPAS39, VIPR1, VIRMA, VIT, VKORC1, VKORC1L1, VLDLR, VMA12, VMA21, VMA22, VMAC, VMO1, VMP1, VN1R4, VNN3P, VOPP1, VPS11,
VPS13A, VPS13B, VPS13C, VPS13D, VPS16, VPS18, VPS25, VPS26A, VPS26B, VPS26C, VPS28, VPS29, VPS33A, VPS33B, VPS35, VPS35L, VPS36, VPS37A, VPS37B, VPS37C, VPS37D, VPS39, VPS41, VPS45, VPS4A,
VPS4B, VPS50, VPS51, VPS52, VPS53, VPS54, VPS72, VPS8, VPS9D1, VRK1, VRK2, VRK3, VRTN, VSIG1, VSIG10, VSIG10L, VSIG2, VSNL1, VSTM2A, VSTM2L, VSTM5, VSX1, VSX2, VTA1, VTCN1,
VTI1A, VTI1B, VTN, VWA1, VWA3A, VWA3B, VWA5A, VWA5B1, VWA5B2, VWA7, VWA8, VWC2L, VWCE, VWF, WAC, WAPL, WARS1, WARS2, WAS, WASF1, WASF2, WASF3, WASHC2A, WASHC2C, WASHC3,
WASHC4, WASHC5, WASL, WBP1, WBP11, WBP1L, WBP2, WBP2NL, WBP4, WDCP, WDFY1, WDFY2, WDFY3, WDHD1, WDPCP, WDR1, WDR11, WDR12, WDR13, WDR17, WDR18, WDR19, WDR20, WDR24, WDR25,
WDR26, WDR27, WDR3, WDR31, WDR33, WDR35, WDR36, WDR37, WDR38, WDR4, WDR41, WDR43, WDR44, WDR45, WDR45B, WDR46, WDR47, WDR48, WDR5, WDR53, WDR54, WDR55, WDR59, WDR5B, WDR6,
WDR62, WDR7, WDR70, WDR73, WDR74, WDR75, WDR76, WDR77, WDR81, WDR82, WDR83, WDR83OS, WDR87, WDR89, WDR90, WDR91, WDR93, WDR97, WDSUB1, WDTC1, WEE1, WFDC1, WFDC2, WFDC3, WFS1,
WHAMM, WHR1, WHRN, WIPF1, WIPF2, WIPI1, WIPI2, WIZ, WLS, WNK1, WNK2, WNK3, WNK4, WNT10A, WNT11, WNT2B, WNT3, WNT4, WNT5A, WNT5B, WNT6, WNT7B, WNT9B, WRAP53, WRAP73,
WRNIP1, WSB1, WSB2, WSCD1, WT1, WTAP, WTIP, WWC1, WWC2, WWC3, WWOX, WWP1, WWP2, WWTR1, XAB2, XBP1, XCL1, XDH, XIAP, XK, XKR5, XKR6, XKR8, XKR9, XKRX,
XPA, XPC, XPNPEP1, XPNPEP3, XPO1, XPO4, XPO5, XPO6, XPO7, XPOT, XPR1, XRCC1, XRCC2, XRCC3, XRCC4, XRCC5, XRCC6, XRN1, XRN2, XRRA1, XTBD1, XXYLT1, XYLB, XYLT1, XYLT2,
YAE1, YAF2, YAP1, YARS1, YARS2, YBEY, YBX1, YBX2, YBX3, YDJC, YEATS2, YEATS4, YES1, YIF1A, YIF1B, YIPF1, YIPF2, YIPF3, YIPF4, YIPF5, YIPF6, YIPF7, YJU2, YJU2B, YKT6,
YLPM1, YME1L1, YOD1, YPEL1, YPEL2, YPEL3, YPEL4, YPEL5, YRDC, YTHDC1, YTHDC2, YTHDF1, YTHDF2, YTHDF3, YWHAB, YWHAE, YWHAG, YWHAH, YWHAQ, YWHAZ, YY1, YY1AP1, ZACN, ZAR1L, ZBBX,
ZBED11, ZBED3, ZBED4, ZBED5, ZBED6, ZBED8, ZBED8L, ZBP1, ZBTB1, ZBTB10, ZBTB11, ZBTB12, ZBTB14, ZBTB17, ZBTB18, ZBTB2, ZBTB20, ZBTB21, ZBTB22, ZBTB24, ZBTB25, ZBTB26, ZBTB3, ZBTB32, ZBTB33,
ZBTB34, ZBTB35, ZBTB37, ZBTB38, ZBTB39, ZBTB4, ZBTB40, ZBTB41, ZBTB43, ZBTB44, ZBTB45, ZBTB47, ZBTB48, ZBTB49, ZBTB5, ZBTB6, ZBTB7A, ZBTB7B, ZBTB7C, ZBTB8A, ZBTB8B, ZBTB9, ZC2HC1A, ZC2HC1B, ZC2HC1C,
ZC3H10, ZC3H11A, ZC3H11D, ZC3H12A, ZC3H12C, ZC3H12D, ZC3H13, ZC3H14, ZC3H15, ZC3H18, ZC3H3, ZC3H4, ZC3H6, ZC3H7A, ZC3H7B, ZC3H8, ZC3HAV1, ZC3HAV1L, ZC3HC1, ZC4H2, ZCCHC10, ZCCHC12, ZCCHC14, ZCCHC17, ZCCHC2,
ZCCHC24, ZCCHC3, ZCCHC4, ZCCHC7, ZCCHC8, ZCCHC9, ZCRB1, ZCWPW1, ZCWPW2, ZDHHC1, ZDHHC12, ZDHHC13, ZDHHC14, ZDHHC16, ZDHHC17, ZDHHC18, ZDHHC2, ZDHHC20, ZDHHC21, ZDHHC22, ZDHHC23, ZDHHC24, ZDHHC3, ZDHHC4, ZDHHC5,
ZDHHC6, ZDHHC7, ZDHHC8, ZDHHC9, ZEB1, ZEB2, ZER1, ZFAND1, ZFAND2A, ZFAND2B, ZFAND3, ZFAND4, ZFAND5, ZFAND6, ZFAT, ZFHX2, ZFHX3, ZFHX4, ZFP1, ZFP14, ZFP2, ZFP30, ZFP36, ZFP36L1, ZFP36L2,
ZFP37, ZFP41, ZFP42, ZFP62, ZFP64, ZFP69, ZFP69B, ZFP82, ZFP90, ZFP91, ZFP91-CNTF, ZFPL1, ZFPM1, ZFPM2, ZFR, ZFR2, ZFTA, ZFTRAF1, ZFY, ZFYVE1, ZFYVE16, ZFYVE19, ZFYVE21, ZFYVE26, ZFYVE27,
ZFYVE28, ZFYVE9, ZG16B, ZGPAT, ZGRF1, ZHX1, ZHX1-C8orf76, ZHX2, ZHX3, ZIC1, ZIC2, ZIC3, ZIC4, ZIK1, ZIM2, ZKSCAN1, ZKSCAN2, ZKSCAN3, ZKSCAN4, ZKSCAN5, ZKSCAN8, ZMAT1, ZMAT2, ZMAT4, ZMAT5,
ZMIZ1, ZMIZ2, ZMPSTE24, ZMYM2, ZMYM3, ZMYM4, ZMYM5, ZMYM6, ZMYND10, ZMYND11, ZMYND12, ZMYND15, ZMYND19, ZMYND8, ZNF10, ZNF100, ZNF101, ZNF106, ZNF107, ZNF112, ZNF114, ZNF117, ZNF12, ZNF121, ZNF132,
ZNF133, ZNF134, ZNF136, ZNF138, ZNF14, ZNF140, ZNF141, ZNF142, ZNF143, ZNF146, ZNF148, ZNF154, ZNF155, ZNF16, ZNF160, ZNF165, ZNF169, ZNF17, ZNF174, ZNF18, ZNF180, ZNF181, ZNF182, ZNF184, ZNF185,
ZNF189, ZNF19, ZNF195, ZNF197, ZNF2, ZNF200, ZNF202, ZNF205, ZNF207, ZNF211, ZNF212, ZNF213, ZNF214, ZNF217, ZNF219, ZNF22, ZNF221, ZNF222, ZNF224, ZNF225, ZNF226, ZNF227, ZNF229, ZNF23, ZNF230,
ZNF232, ZNF233, ZNF234, ZNF235, ZNF236, ZNF239, ZNF24, ZNF248, ZNF25, ZNF250, ZNF251, ZNF253, ZNF254, ZNF256, ZNF26, ZNF260, ZNF263, ZNF264, ZNF266, ZNF268, ZNF273, ZNF274, ZNF275, ZNF276, ZNF277,
ZNF28, ZNF280A, ZNF280B, ZNF280C, ZNF280D, ZNF281, ZNF282, ZNF283, ZNF284, ZNF286A, ZNF286B, ZNF287, ZNF292, ZNF296, ZNF3, ZNF30, ZNF300, ZNF302, ZNF304, ZNF316, ZNF317, ZNF318, ZNF319, ZNF320, ZNF321P,
ZNF322, ZNF324, ZNF324B, ZNF326, ZNF329, ZNF331, ZNF335, ZNF337, ZNF33A, ZNF33B, ZNF34, ZNF341, ZNF343, ZNF345, ZNF346, ZNF347, ZNF35, ZNF350, ZNF354A, ZNF354B, ZNF354C, ZNF358, ZNF362, ZNF366, ZNF367,
ZNF37A, ZNF382, ZNF383, ZNF384, ZNF385A, ZNF385B, ZNF385C, ZNF391, ZNF394, ZNF395, ZNF397, ZNF398, ZNF404, ZNF407, ZNF408, ZNF41, ZNF410, ZNF414, ZNF416, ZNF417, ZNF419, ZNF420, ZNF423, ZNF425, ZNF426,
ZNF428, ZNF43, ZNF430, ZNF431, ZNF432, ZNF433, ZNF436, ZNF438, ZNF439, ZNF44, ZNF440, ZNF441, ZNF442, ZNF443, ZNF444, ZNF446, ZNF449, ZNF45, ZNF451, ZNF460, ZNF461, ZNF462, ZNF473, ZNF474, ZNF48,
ZNF484, ZNF485, ZNF486, ZNF487, ZNF488, ZNF490, ZNF491, ZNF493, ZNF496, ZNF497, ZNF500, ZNF501, ZNF502, ZNF503, ZNF506, ZNF507, ZNF510, ZNF511, ZNF511-PRAP1, ZNF512, ZNF512B, ZNF513, ZNF514, ZNF517, ZNF518A,
ZNF519, ZNF521, ZNF524, ZNF526, ZNF527, ZNF529, ZNF530, ZNF532, ZNF540, ZNF543, ZNF544, ZNF546, ZNF547, ZNF548, ZNF550, ZNF551, ZNF552, ZNF554, ZNF555, ZNF556, ZNF557, ZNF558, ZNF561, ZNF562, ZNF563,
ZNF564, ZNF565, ZNF566, ZNF567, ZNF568, ZNF569, ZNF57, ZNF570, ZNF571, ZNF572, ZNF573, ZNF574, ZNF575, ZNF576, ZNF579, ZNF580, ZNF581, ZNF582, ZNF583, ZNF584, ZNF585A, ZNF585B, ZNF586, ZNF587, ZNF587B,
ZNF589, ZNF592, ZNF593, ZNF594, ZNF596, ZNF597, ZNF598, ZNF599, ZNF605, ZNF606, ZNF607, ZNF608, ZNF609, ZNF610, ZNF611, ZNF613, ZNF614, ZNF615, ZNF616, ZNF620, ZNF621, ZNF622, ZNF623, ZNF624, ZNF625,
ZNF625-ZNF20, ZNF626, ZNF627, ZNF628, ZNF629, ZNF630, ZNF638, ZNF639, ZNF641, ZNF644, ZNF646, ZNF649, ZNF652, ZNF653, ZNF654, ZNF655, ZNF66, ZNF660, ZNF664, ZNF668, ZNF669, ZNF670, ZNF670-ZNF695, ZNF671, ZNF672,
ZNF674, ZNF675, ZNF678, ZNF680, ZNF681, ZNF684, ZNF687, ZNF688, ZNF689, ZNF69, ZNF691, ZNF692, ZNF695, ZNF696, ZNF697, ZNF699, ZNF7, ZNF70, ZNF700, ZNF701, ZNF703, ZNF704, ZNF705A, ZNF706, ZNF707,
ZNF708, ZNF709, ZNF710, ZNF713, ZNF714, ZNF717, ZNF718, ZNF721, ZNF724, ZNF726, ZNF730, ZNF732, ZNF737, ZNF738, ZNF74, ZNF740, ZNF746, ZNF747, ZNF749, ZNF75A, ZNF75D, ZNF76, ZNF761, ZNF763, ZNF764,
ZNF765, ZNF766, ZNF768, ZNF77, ZNF770, ZNF771, ZNF772, ZNF773, ZNF774, ZNF775, ZNF776, ZNF778, ZNF780A, ZNF780B, ZNF781, ZNF782, ZNF783, ZNF784, ZNF785, ZNF786, ZNF787, ZNF788P, ZNF789, ZNF79, ZNF790,
ZNF791, ZNF792, ZNF793, ZNF799, ZNF8, ZNF800, ZNF804A, ZNF804B, ZNF805, ZNF808, ZNF81, ZNF814, ZNF816, ZNF821, ZNF823, ZNF827, ZNF829, ZNF830, ZNF836, ZNF837, ZNF839, ZNF84, ZNF841, ZNF843, ZNF844,
ZNF845, ZNF846, ZNF85, ZNF850, ZNF852, ZNF853, ZNF860, ZNF862, ZNF865, ZNF875, ZNF878, ZNF888, ZNF891, ZNF91, ZNF92, ZNF93, ZNFX1, ZNG1A, ZNG1C, ZNG1E, ZNHIT1, ZNHIT2, ZNHIT3, ZNHIT6, ZNRD2,
ZNRF1, ZNRF2, ZNRF3, ZPLD1, ZPR1, ZRANB2, ZRANB3, ZRSR2, ZSCAN12, ZSCAN16, ZSCAN18, ZSCAN2, ZSCAN20, ZSCAN21, ZSCAN22, ZSCAN23, ZSCAN25, ZSCAN26, ZSCAN29, ZSCAN30, ZSCAN31, ZSCAN32, ZSCAN5A, ZSCAN9, ZSWIM1,
ZSWIM2, ZSWIM3, ZSWIM4, ZSWIM5, ZSWIM6, ZSWIM7, ZSWIM8, ZSWIM9, ZW10, ZWILCH, ZWINT, ZXDC, ZYG11A, ZYG11B, ZYX, ZZEF1, ZZZ3
